Organism: Homo sapiens
Source: Enrichr library COVID-19 Related Gene Sets 2021
Set type: gene sets from coronavirus studies: infection signatures, host interactors and screen hits
Resource: https://maayanlab.cloud/covid19/

Genes (478):
ABCC1, ABHD6, ABI3, ACO1, ACP2, ADA, ADAMTSL4, ADAP2, ADAR, ADM, AGRN, AMDHD2, ANXA10, ANXA2, ANXA4, ANXA6, APOBEC3A, APOBEC3C, APOBEC3F, APOBEC3H, APOL2, APOL6, ARHGEF10L, ARHGEF3, ARMCX1,
ARRB1, ASPHD2, ATF3, ATL3, ATOH8, ATP13A1, ATP6V1B2, AXL, BAIAP2, BAK1, BARD1, BATF2, BCL2L14, BST2, C1QA, C1QB, C1QC, C2, CACNA1D, CADM1, CADM4, CAPN2, CARD16, CASP1, CASP10,
CASP5, CBR1, CCL22, CCL3L3, CCL8, CCND3, CCR1, CCT7, CD163, CD200R1L, CD274, CD2AP, CD300C, CD300E, CD38, CD68, CD86, CD93, CDK17, CDKN1A, CEBPE, CHD7, CHMP4A, CHRNB2, CHST12,
CIMAP1B, CITED2, CLEC2B, CMPK2, CNDP2, CNP, COQ6, CORO1B, CORO2A, CPNE8, CSRNP1, CTNNBL1, CTSB, CTSC, CUL1, CXCL10, CYFIP1, CYP27A1, CYP2J2, CYSLTR1, DAPP1, DCPS, DDX39A, DDX60, DDX60L,
DEFB1, DEK, DES, DHDDS, DHRS9, DHX58, DLGAP4, DMAP1, DNAJC11, DNPEP, DPP3, DPYSL2, DRAP1, DTL, DTX3L, DYNLT1, ECM1, EGF, EHBP1L1, EHD4, EIF2AK2, ELF4, EMILIN2, ENO1, EPB41L3,
EPHA2, EPHB2, EPS8, EPSTI1, ERAP2, ERP29, ETV7, FABP5, FAM111A, FAM216B, FBXO44, FBXO6, FCGR3B, FCN1, FDPS, FGD2, FHAD1, FIBP, FKBP4, FKBP5, FMR1, FPR3, GANC, GAPDH, GAS6,
GBA1, GBP1, GBP2, GBP3, GBP6, GCH1, GGT5, GIMAP4, GIMAP6, GLRX, GLS, GM2A, GNA15, GNB4, GNGT2, GPC1, GPR84, GSG1, GTPBP2, HDHD3, HEBP1, HELZ2, HERC5, HERC6, HES4,
HEXA, HHIPL1, HIRA, HK1, HM13, HMOX1, HOOK3, HSH2D, HSPB1, IDH1, IER2, IFI16, IFI27, IFI35, IFI44, IFI44L, IFI6, IFIH1, IFIT1, IFIT2, IFIT3, IFIT5, IFITM1, IGFBP4, IL15,
IL15RA, IL18BP, IL1RN, IL27, INPP5D, IQSEC2, IRF5, IRF7, IRF8, ISG15, ISG20, ITGAX, JAK2, KAT2A, KCNK6, KCNMA1, KCNMB1, KCNQ1, KLF11, KLF4, KLHDC7B, KMO, KPTN, LAP3, LEO1,
LGALS3BP, LGALS8, LGMN, LIG1, LRRK1, LSM2, LTBR, LY6D, LY6E, LYSMD2, MAD2L2, MAFB, MAGED2, MAP4, MARCKS, MAT2A, MCEE, MDK, MED17, MFSD12, MGAT1, MILR1, MKNK1, MN1, MOB3C,
MOCOS, MOV10, MPEG1, MPZL1, MR1, MRPL40, MS4A4A, MSRA, MT1E, MT1X, MT2A, MVD, MVP, MX1, MX2, MYO7B, MYOF, NAGK, NAGPA, NAPA, NCOA7, NFKBIE, NGFR, NHSL1, NMI,
NOC4L, NOLC1, NOP2, NPC2, NUB1, NUDT16, NUPR1, OAS1, OAS2, OAS3, OASL, OGFR, OPA3, OSGIN1, P2RY14, P2RY2, P2RY6, PAK3, PALLD, PAQR7, PAQR8, PARP10, PARP11, PARP12, PARP14,
PARP15, PARP9, PARVG, PATL1, PCDH20, PCGF5, PDCD1LG2, PDE1B, PDIA6, PELI3, PHACTR2, PHF11, PI4K2B, PIEZO1, PIK3AP1, PLA1A, PLA2G15, PLA2G4C, PLAC8, PLOD3, PLSCR1, PLXNB2, PML, PNPT1, PODXL,
POLD1, PON2, POR, PPA1, PPM1J, PRKCE, PRKD2, PRPF3, PSMB10, PSME2, PTGES2, PTGIR, PTK2B, PTPRO, PTX3, RAB44, RAB8A, RASGEF1B, RBCK1, RBM43, RCC2, RELA, RHBDF2, RIGI, RIN1,
RIN2, RIPK1, RIPK3, RNF114, RNF19B, RNH1, ROGDI, RPS6KC1, RRBP1, RSAD2, RSPH9, RTP4, RUSC1, S100A2, S100P, SAMD4A, SAMHD1, SARS2, SASH1, SCARB2, SCIMP, SCIN, SCLT1, SCO2, SDC3,
SEC24D, SEMA4D, SERPING1, SH2B2, SHC1, SHROOM4, SIGLEC1, SIGLEC14, SLC15A3, SLC18B1, SLC25A20, SLC35F6, SLC38A5, SLC3A2, SLC46A1, SLC7A7, SLFN13, SLFN5, SMCHD1, SMPDL3A, SNRNP35, SNRPA, SNTB1, SNX6, SNX8,
SOCS1, SP100, SP140L, SPATS2L, SPN, SPTLC2, SRGAP2, SSRP1, STAT1, STAT2, SYNE2, TAP1, TAPBP, TARS2, TCF7L2, TDRD7, TFEC, TFPI2, TICAM1, TIMM22, TIMP1, TLR3, TLR7, TMEM106A, TMEM109,
TMEM123, TMEM140, TMEM171, TMEM255A, TMEM37, TMEM51, TMEM53, TMEM60, TMPRSS2, TNFRSF21, TNFRSF8, TNFSF10, TNFSF13, TNFSF13B, TNK2, TOR1B, TRAFD1, TRANK1, TREX1, TRIL, TRIM14, TRIM21, TRIM22, TRIM25, TRIM26,
TRIM38, TRIM44, TRIM5, TRIM56, TRIM6, TRPC4AP, TTC39B, TTC7A, TYMP, UBE2L6, UBQLNL, UNC93B1, USP18, USP25, VAMP5, VAT1, VPS33A, VRK2, VSIG10L, WHAMM, XAB2, XAF1, XPNPEP1, XPO1, XRN1,
ZBP1, ZCCHC2, ZNFX1

Set: Top 500 up genes for SARS-CoV-2 infection in Rhesus macaques at Group 1 dose in PBMCs at 2 DPI from GSE156701
Study: GSE156701
